Organism: Drosophila melanogaster
Source: Gene Ontology annotations
Aspect: biological process
Evidence codes: IMP mutant phenotype

Genes annotated directly (2):
- wkd (whacked): involved in, IMP (occurs in lumen of open tracheal system trachea) PMID:22407366
- Rab35 (Rab35): involved in, IMP (occurs in lumen of open tracheal system trachea) PMID:22407366

GO term: polarity specification of proximal/distal axis
Any process resulting in the establishment of polarity along the proximal/distal axis.
Identifier: GO:0010085
Parent terms: is a specification of axis polarity; part of proximal/distal axis specification
